Organism: Homo sapiens
Source: ChEA3 tissue library, endocrine glands
Content: genes co-expressed with the factor in samples of this tissue

Co-expressed genes (300):
LMTK3 TLE5 SORBS3 UCK1 NCOR2 PPP6R1 FKBP8 ZNF775 CCDC61 DDX54 PPP1R12C SH3BP5L GRIK5 CCDC9 ZNF865 ABTB1 ZNF768 TNFSF12 ANXA11 ATN1 RNPEPL1 ZNF467 BLVRA SCAF1 ATP13A1
CSNK1G2 GIT1 CEP131 ZNF513 TOP1MT CHD3 SH3GLB2 ZNF777 BEGAIN TBL3 ZDHHC1 PCGF2 ZNF653 NR1H2 CIC PRPF40B SPTBN4 PRRG2 LMTK1 NFIC AGAP3 CCDC92 FBRS CLASRP EIPR1
SHC2 RAB11FIP3 PIP5K1C ADAP1 NAA80 ARMC7 NPM2 DDRGK1 KAT8 GPR108 TRIM8 ZNF205 PRKCSH CNTROB COASY WBP2 PDE4A KEAP1 POLRMT GGT7 TMEM25 LEMD2 INO80B DUS1L LZTR1
OLFM2 PTMS RHOT2 DGKQ DBN1 MARK4 PKP3 CMTR1 N4BP3 TMEM54 CCDC106 ZNF837 HOMER3 GTF2F1 KIF7 CBLC ABHD16B EML3 PLEKHG6 MIR1199 MUS81 KRABD3 BORCS8-MEF2B GSDMD INO80E
CENPB TRIM47 CIZ1 SART1 CNOT3 NRSN2 STK25 ZMYND15 CDK18 CNNM3 CNOT12 CAPNS1 SEPTIN5 HIRIP3 CAPZB SHKBP1 PRR14 KIF1C ITPK1 PNPLA6 ZNF524 SIGIRR ATP13A2 HID1 PRRC2A
TICAM1 PPM1M TUT1 CLTB VPS37D VASP TAOK2 ACTR1B ATP2C1 SERINC2 PRCC INTS1 ARHGEF16 AXIN1 ZDHHC8 XAB2 PCBP4 RXRA C11orf52 CTBP1 FLOT1 OGFR MAPRE3 HDAC10 CPTP
NSMF FBXO44 PLEKHA4 SSBP4 MAP3K11 TGFB1 MINK1 PLD2 PLEKHN1 HAAO CLCN7 USF2 SAFB KRTCAP3 SH3GL1 CCAR2 RTN2 LRSAM1 ZNF575 COMTD1 USP30 AGPAT2 PPP2R5B LMF1 PRR12
DDX41 SHB ACBD4 RTKN ADAM15 RIPOR1 PICK1 FBXW4 U2AF2 GNB2 CASC3 MLF2 TMEM255B PITPNM1 TTC9 TAB1 SLC25A23 GPT HDAC7 SLC22A17 CRB3 FAM50A LSR P3H3 MAP3K6
PDLIM7 FOXP4 FLII ABHD8 HRAS PARD6A ALG12 PTPN23 DMTN SDF4 RAB11B TRADD RNF187 CDIPT RNF167 NBEAL2 FAM167B SACK1H PCYT2 NRGN NECTIN2 KIFC2 MXD4 CDK11B SCMH1
PARP3 TMEM259 ZYX PPP1R26 FBRSL1 ATP6V1E2 AP1B1 TNIP1 MIB2 PHF2 SFTPD MAP7D1 RERE MARK2 CD9 DCTN1 CHRD ZNF784 RIN3 CLSTN3 SUPT5H PRKRIP1 VPS26B LLGL2 TRMT2A
NFKBIL1 SNAPC4 LRRC45 ZMIZ2 SCRIB TEAD3 TNK1 ZER1 GAK TAFAZZIN TEAD2 DDX23 IL17RC TMEM129 AUP1 PELP1 DIAPH1 DBNDD2 PFKL ACTN4 IFT54 GNL1 INPPL1 PXN EEIG1
IKBKG VANGL2 SEPTIN3 SLC35D2 TRAPPC1 DNAJB2 MEF2D ZBTB4 DAXX NELFB ARID5A BATF DAB2IP UPF1 MICAL1 ARTN PRPF6 RFXANK POLDIP3 SPINT1 FBXO2 GATA2 PPP1R16A TRIP10 WNK2

Transcription factor: ZFPM1 (zinc finger protein, FOG family member 1)
